ELK1 (ETS transcription factor ELK1)
Homo sapiens, ChEA3 tissue library, other lower GI

Content: genes co-expressed with the factor in samples of this tissue

Co-expressed genes (300):
PLOD1, FSCN1, PTK7, TSPAN9, ECM1, FADS2, FKBP10, GPC1, DUSP7, DBN1, CLIP3, EFEMP2, MFAP2, MAGED1, HOXA11, RUSC2, PDGFRB, UAP1L1, GPSM1, FGD1, SPON2, CD248, BMP1, NFATC4, ZNF362,
EHD2, SERPINH1, PCOLCE, MRC2, CIZ1, ISLR, SLC12A4, CHST3, MARVELD1, CD276, TWIST2, SAMD14, P4HA2, CTSF, KIF26A, ZYX, MXRA8, BMERB1, MXRA7, SV2A, CRABP2, PLPPR2, POLR2A, RCOR2, NPR2,
ADGRA2, PIP4K2B, CD99L2, OSR2, VASN, OLFML3, NXN, LRRC20, NLGN2, RARG, CLIP2, EFS, NAB2, TNPO2, DVL2, STMN3, UBAP2L, COL6A1, TCF3, XXYLT1, AARS1, TMEM119, COLGALT1, LY6E, THY1,
CTIF, TMEM109, SMPD4, ADAMTS7, TSPAN5, NES, DCTD, LYNX1, CNTNAP1, NCOR2, CRTAP, IFFO1, ARHGEF17, PCDHGC3, POMGNT2, NUMBL, MFGE8, NPTXR, EFNB3, DPYSL4, MMP2, PHF13, SSC5D, GLI2, ULK1,
CCDC71, MECP2, SDK1, ZBTB4, LSS, ZCCHC24, SHMT2, PXDN, DLG4, SLC16A2, GNA12, APEX1, EPHB6, UNC5B, UBQLN4, FOXL2NB, PPP1R18, SH3PXD2A, BRSK1, AGPAT1, FAM43A, PACS1, SHISA4, BGN, CACNA1G,
PIANP, GLT8D2, RTL5, P3H3, TMEM158, SMO, DCHS1, MAGEH1, RTL8C, FBXO41, ANGPTL2, BCORL1, RASA3, CDC42EP1, SLC35B2, COL1A1, MMP14, FAM53B, DNM1, AHDC1, ABCA2, SCARA3, GLIS2, CBS, GORASP2,
MEIS3, SH3PXD2B, STRA6, OAF, CTSK, SCARF2, SLC1A5, TEAD2, TIMP2, TMEM198B, EDC3, EHD3, ZDHHC8, PIP5K1C, STIM1, LOXL2, DKK3, SEC61A1, AP2M1, FOXL2, C14orf132, PLBD2, B4GALNT4, GIT1, AXL,
SAE1, CUL7, MRTFA, MID1IP1, CDK2AP1, GLI1, USB1, DAGLA, PI4K2A, PCGF2, ZNF618, TMEM8B, B4GALT2, ANXA5, USP39, TMEM214, SZRD1, PIGT, ANKRD34A, AP2A1, NT5DC2, SALL2, ZNF469, PEAR1, SLC39A13,
TGFB1, VPS39, CDKN2C, GYPC, TCF7L1, CPZ, TFE3, NISCH, UBE2Z, TGFBI, PLXNA1, GLMP, IP6K1, PCBP4, AEBP1, STARD3, PHF19, KIF26B, GTF3C1, WIZ, GAA, CREB3L2, OLFM1, ZNF516, PRRC2A,
RTN4R, LRRC8A, GAMT, RCN3, HOXD11, CEND1, SGSH, HTRA1, LRP3, FOXRED2, NACAD, CRMP1, PHGDH, ADRA2C, CORO2B, FZD2, ADAMTS10, KCTD17, EPHB4, MRFAP1, FBLN7, SLC9A5, SNX8, UCN2, ATF4,
BACE1, ARHGAP23, PHF23, QPCT, MAP4, KDELR3, QRICH1, KLHL22, EBF4, MEGF8, PYCR1, DGCR2, B4GAT1, MXD4, CDK4, RAB7A, ZMIZ1, PCDHGB7, PTPRA, UBE2I, PTPRS, GNL1, HCFC1, EMILIN3, C6orf89,
SCN1B, TBX3, RNF4, SYNGR1, PLD3, GPX8, HSPB6, FHL3, HIC1, PTMS, RXRB, SLC9A1, NEFM, SHC1, FBLN5, DDIT4, ABL1, SULF2, DPF2, TMEM184B, PCDHGA12, P3H1, POLDIP3, PRKACA, ATXN7L2
